# retinal telangiectasia

Organism: Danio rerio
Source: Alliance of Genome Resources disease annotations
Evidence codes: IEA electronic annotation

A group of rare, idiopathic, congenital retinal vascular anomalies affecting the retinal capillaries. It is characterized by dilation and tortuosity of retinal vessels and formation of multiple aneurysms, with different degrees of leakage and exudates emanating from the blood vessels.

Associated genes (4):
- crb1 (crumbs cell polarity complex component 1): implicated via orthology, IEA based on Crb1 (Rno)
- kdr (kinase insert domain receptor (a type III receptor tyrosine kinase)): marker via orthology, IEA based on KDR (Hsa)
- vegfaa (vascular endothelial growth factor Aa): marker via orthology, IEA based on VEGFA (Hsa)
- vegfab (vascular endothelial growth factor Ab): marker via orthology, IEA based on VEGFA (Hsa)

Identifier: DOID:7736
Synonyms: retinal telangiectases; retinal telangiectasis
Parent terms: is a telangiectasis; is a retinal vascular disease
